GO term: apoptotic process involved in morphogenesis
Species: Macaca mulatta
Database: Gene Ontology annotations
Description: Any apoptotic process that contributes to the shaping of an anatomical structure.
Identifier: GO:0060561
Parent terms: is a apoptotic process involved in development; part of anatomical structure morphogenesis
Aspect: biological process
Evidence codes: IEA electronic annotation

Genes annotated directly (2):
- PPP2R1B (protein phosphatase 2 scaffold subunit Abeta): involved in, IEA
- A0A1D5QGH4: involved in, IEA
